negative regulation of transforming growth factor beta3 production
Sus scrofa, Gene Ontology annotations

Any process that stops, prevents, or reduces the frequency, rate, or extent of production of transforming growth factor-beta3.

Identifier: GO:0032913
Synonyms: down regulation of transforming growth factor-beta3 production; down-regulation of transforming growth factor-beta3 production; downregulation of transforming growth factor-beta3 production; negative regulation of TGF-B3 production; negative regulation of TGFB3 production; negative regulation of transforming growth factor-beta3 production
Parent terms: is a regulation of transforming growth factor beta3 production; is a negative regulation of transforming growth factor beta production
Regulates: negatively regulates transforming growth factor beta3 production
Aspect: biological process
Evidence codes: IEA electronic annotation

Genes annotated directly (1):
- CD24: involved in, IEA
